Organism: Homo sapiens
Source: ChEA3, ARCHS4 co-expression library
Content: the 300 genes whose expression follows the factor's most closely across public RNA-seq samples

Co-expressed genes (300):
U2AF2, PRRC2A, ZNF598, SCAF1, NACC1, PRPF19, UPF1, HNRNPUL1, MAZ, BAG6, ERF, PRKCSH, HNRNPL, FBXL19, TRIM28, PPP6R1, REXO1, ZNF865, CARM1, EEF2, CLUH, EIF4G1, HIRA, VARS1, SCRIB,
NELFB, PRR12, RAVER1, CIZ1, INTS1, TAOK2, UBTF, HCFC1, DLST, HDGF, CIC, FBRS, RAB35, FBRSL1, ATAD3A, SF3A2, CENPB, DAZAP1, KDM5C, CHERP, GNB2, LMNB2, PCNX3, POM121, SUPT6H,
KLF16, DVL1, PKN1, GATAD2A, ARHGDIA, MTA2, SF3A1, STRN4, KMT2B, ZNF787, IRF2BP1, SART1, SLC4A2, INCENP, UBE2M, ATXN7L3, MLLT1, ATXN2L, SF1, MTA1, PTPN23, ANKRD52, SBF1, ZNF768, ZC3H7B,
SZRD1, IRAK1, GSK3A, PPP1R9B, GANAB, CSNK1G2, TRAF7, PES1, ZNF512B, SMG5, INPPL1, SETD1A, BTBD2, TMEM259, MOGS, REPIN1, DCAF15, HNRNPUL2-BSCL2, RNF40, AKT1, PSMD3, SSRP1, WIZ, GCN1, AKT1S1,
LRRC59, NCOR2, SNRNP70, AP3D1, ZMIZ2, SYMPK, SREBF2, NEURL4, ATN1, STK11, RNF187, PRPF8, BCL9L, YBX1, ABL1, SLC2A4RG, ANAPC2, PHRF1, MYBBP1A, ZDHHC8, GNB1, NOP9, SDF4, SRRT, SH3GL1,
DDX54, CNOT3, APH1A, SH3BP5L, ACIN1, CTDNEP1, SEPTIN9, PBX2, MAP7D1, ZDHHC5, LARP1, TCF3, ZNF282, DUS1L, MARK2, CHMP4B, SKI, SRCAP, ACTN4, CPSF1, SEC16A, CAPN15, ILF3, DNM2, XAB2,
MAP2K2, PPP1R12C, MAPKAPK2, UBQLN4, CCAR2, GTF3C1, MINK1, NFE2L1, LSM14B, HNRNPAB, USP5, PIEZO1, LONP1, GRINA, RANGAP1, YKT6, POLRMT, OGFR, PTPA, SENP3, SF3B2, PLEKHM2, WDTC1, WDR81, BLTP2,
CAPNS1, NOMO3, RPL23AP42, TNRC18, UBA1, TAF15, NOC2L, TTLL12, PRRC2B, DHX37, MGAT4B, RAI1, EIF3B, RPS6KA4, GLYR1, USP19, KIFC1, CPSF7, ALYREF, NDOR1, LMNB1, UBALD1, LDB1, CLPTM1, RAD23B,
ARFGAP1, SRRM2, FAM168B, SLC7A1, PRKACA, SND1, TMEM63B, PIK3R2, ISY1-RAB43, GIT1, TSSK5P, BOP1, RPL28, KHSRP, CHPF2, ABHD17A, NCLN, SCYL1, RAB5C, ARHGEF2, MED25, PPP1R14B, MYH9, CDC42BPB, ATP6V0C,
RAB1B, FSCN1, GIPC1, SBNO2, SLC1A5, CLCN7, MEN1, TNPO2, TBC1D9B, HNRNPUL2, MFN2, MEPCE, DNAJC5, CLASRP, FUS, FLII, HYOU1, INO80E, CEP170B, RPS2, TFE3, DAPK3, PNPLA6, KPNB1, CHD3,
SMARCD2, TLE5, MBD3, RCC2, KLC2, SLC27A4, WDR5, PIP5K1C, NUCB1, EIF3C, CCDC71, PKM, PLXNB2, CAD, PKD1P1, SNAPC4, EDC4, KMT2D, NOP14, CHD4, SEC61A1, H2AX, ZFAND3, PDAP1, DVL3,
PGAP6, LASP1, ELK1, HDLBP, MDC1, BAHD1, B4GALT2, PELP1, TBC1D10B, CMTR1, LZTS2, RAPGEF1, TKT, TELO2, THOP1, POLD1, SRF, AP1S1, PLCG1, ARF3, AP2A1, DHX38, SMARCA4, SAMD1, EIF5A

Transcription factor: ZNF777 (zinc finger protein 777)
